Organism: Arabidopsis thaliana
Source: Gene Ontology annotations
Aspect: molecular function
Evidence codes: IBA biological aspect of ancestor

Genes annotated directly (1):
- ABCB28 (non-intrinsic ABC protein 8): enables, IBA

GO term: ABC-type oligopeptide transporter activity
Catalysis of the reaction: ATP + H2O + oligopeptide(out) = ADP + phosphate + oligopeptide(in).
Identifier: GO:0015421
Synonyms: ABC-type oligopeptide transporter; ATP-dependent oligopeptide transmembrane transporter activity
Parent terms: is a oligopeptide transmembrane transporter activity; is a ABC-type transporter activity
